1700042O10Rik
Mus musculus, miEAA, NPInter precursor

microRNAs (2):
mmu-mir-125b-1 mmu-mir-125a
